Organism: Homo sapiens
Source: Harmonizome dataset Kinase Library Serine Threonine Kinome Atlas
Set type: kinase
Association: substrate-kinase associations from high-thorughput phosphoproteomics data
Measurement: protein phosphorylation by PSPA

Genes (100):
GPRIN1, CHAMP1, ZNF205, SIK3, PLEKHG2, PLEKHG5, TANC1, AHNAK, NKX2-2, NKX2-4, BCL9L, PPARGC1B, MAP7D1, TPST2, DAB2IP, ISCU, TNS1, SH3RF1, RGL3, FMN1, ARHGEF17, SNTB1, WASF1, NCOR2, ERBIN,
BICD1, NEURL4, HTRA2, LIN9, MYH6, MYH7, UBN2, ZNF524, ARID1A, MDC1, PTH1R, SRP72, LSM11, LAMTOR1, ZIC5, BRSK2, BRSK1, RANBP2, POLD1, C2CD3, WIPF3, CASKIN1, TRIP10, FOXK1, STAT3,
PHOX2A, LRP2, MAPKAPK3, TSLIG2, CDCA2, PTGR2, MTUS1, RGCC, NFATC1, NFATC2, NFATC4, ZC3H12D, SYNPO2, FXR2, MAP1S, EPB41L5, CDC42EP3, KLHDC4, EDC4, CSDC2, MTX1, AFF2, TMEM94, SUPT5H, SYNPO,
AHCTF1, IRF2BP2, TNRC18, NOS2, VPS37D, KIF1C, MED4, TOP2A, MYO9A, RAVER1, FAM110D, ARHGEF2, TNRC6A, INCENP, ZNF629, CNKSR1, MAP3K11, SOWAHC, AKIRIN2, SRRM2, ARHGAP27, NACAD, ESAM, HSF1, SPEG

Set: ERK5
mitogen-activated protein kinase 7. The protein encoded by this gene is a member of the MAP kinase family. MAP kinases act as an integration point for multiple biochemical signals, and are involved in a wide variety of cellular processes such as proliferation, differentiation, transcription regulation and development. This kinase is specifically activated by mitogen-activated protein kinase kinase 5 (MAP2K5/MEK5). It is involved in the downstream signaling processes of various receptor molecules including receptor type kinases, and G protein-coupled receptors. In response to extracelluar signals, this kinase translocates to cell nucleus, where it regulates gene expression by phosphorylating, and activating different transcription factors. Four alternatively spliced transcript variants of this gene encoding two distinct isoforms have been reported. [provided by RefSeq, Jul 2008] (NCBI Entrez Gene Database, 5598)
